Gene list: MP:0004322 abnormal sternebra morphology
Species: Mus musculus
Database: Enrichr library MGI Mammalian Phenotype 2017
Set type: genes associated with a phenotype

Genes (16):
- Ccn2 (cellular communication network factor 2)
- Foxc1 (forkhead box C1)
- Rpl38 (ribosomal protein L38)
- Flnb (filamin, beta)
- Zeb1 (zinc finger E-box binding homeobox 1)
- Cacna1s (calcium channel, voltage-dependent, L type, alpha 1S subunit)
- Fgfr2 (fibroblast growth factor receptor 2)
- Chuk (conserved helix-loop-helix ubiquitous kinase)
- Sox9 (SRY (sex determining region Y)-box 9)
- Bmp5 (bone morphogenetic protein 5)
- Vangl2 (VANGL planar cell polarity 2)
- Sox11 (SRY (sex determining region Y)-box 11)
- Hoxb4 (homeobox B4)
- Hoxb9 (homeobox B9)
- Fras1 (Fraser extracellular matrix complex subunit 1)
- Rps7 (ribosomal protein S7)
